Organism: Mus musculus (genes given as human orthologs)
Source: Harmonizome dataset ENCODE Transcription Factor Binding Site Profiles
Set type: transcription factor binding site profile
Association: gene-transcription factor binding site profile associations by binding of transcription factor near transcription start site of gene in cell line
Measurement: transcription factor DNA-binding by ChIP-seq

Genes (1092):
PECR, KRTAP5-1, GPR171, SCIMP, LCN9, XTBD1, ARMC10, GSTM3, SHROOM1, FMOD, SLC12A8, SLC17A7, MRPS18A, OR6N1, TUBA3E, IL17RE, ZFHX3, CIMIP7, SLA, MAPRE3, ROCK1, BTG4, ST3GAL6, PGAP3, CTSS,
PPARA, GALM, DZANK1, LGALS2, SCRG1, ALPL, NCKAP1, ANKRD35, TMEM92, RFLNB, MIR129-1, MIR200A, OR2K2, SNX8, ITSN1, ERBB3, MORN3, CMAHP, DBH, DRC5, NXPH4, RASL10A, LRRC23, OR52I2, SLC17A3,
DIO1, ROS1, GNL2, ATP1A2, MUCL3, ERVFRD-1, MXI1, GPHB5, TUBG2, C11orf52, EFNA1, PIK3R3, YIPF6, PAX4, EIF4A3, SYN1, IGFBP6, FADS3, MORC4, CCDC69, LDLRAD4, PGAP6, PRKAR1A, LRPAP1, S100A16,
RAMP2, XAF1, ABCG8, NOTO, FOS, ZNF287, BRSK1, RDH16, ACP7, MEIOC, RAPGEF3, CDK15, WDR36, ZAN, PRSS38, SEPTIN12, ANXA13, NOS2, MYCBPAP, SYTL4, FAM91A1, TAC1, TMEM121, SLC17A2, GPAM,
MNDA, TBCA, FOXA3, IL18, INHBC, CPA4, ANXA3, VSIG10, CNKSR1, LHX1, SPESP1, ECSCR, ADH7, STYK1, PLEKHH1, NAGLU, SLC9A7, SPATA3, FBXO2, MIR670, CRABP1, TSGA10, EZH1, SYMPK, METTL21C,
TFDP2, MS4A15, HLA-A, CMA1, ENTPD2, LYG2, CLBA1, ASB2, CLDN3, TRIM54, CYP4F12, PACRG, CLEC1B, TSEN2, ARHGEF38, ABAT, MPO, H2AC25, CYSLTR2, UTS2B, GPR162, TEX15, MYMK, DPPA5, GPAT3,
CORO2A, CACNB3, CHRND, TAS2R60, SLC28A3, FCRL5, OLFM2, TLCD3B, RTN4RL1, CYP4F8, F7, LIAT1, SPACA3, ERG, CYP11A1, MAN1A1, HTR3A, LRRC36, PSMA8, SHISAL2A, SLC15A2, NEURL1B, MMP8, GAST, OR10J1,
KREMEN1, B4GALNT2, FAM227B, ARFIP1, CSHL1, PDCL2, SH2D2A, LCN8, TMEM151B, CLEC4F, MALL, SLC6A20, NAT8B, PPP1R2, MIR802, LYG1, KRT24, ENTHD1, GJA8, FAM219A, DUSP29, NME8, UTS2R, CCR6, ALDH3B2,
TRIM62, FHDC1, GLIS1, CCDC81, MID2, CALCOCO2, PRELP, OTOP3, PIPOX, DLL4, DENND11, CXCL9, SLC47A1, MPHOSPH6, SMPDL3B, SERPING1, STAT5B, ZFYVE9, SEZ6, LIPH, AQP2, RABEP1, EFNA2, SPATA21, PRAP1,
OR52K2, CPA5, KCNQ1, UPK3BL1, CKAP4, MYOZ3, ENDOU, ZSWIM5, PPP1R14D, AIF1L, KRT18, FBXW10, DHX32, ZNF697, LOC728637, IFNA1, RAG1, MEIOB, OSBPL9, ROBO4, ZFP3, FLT4, DPM3, SLC17A1, SLC16A5,
IRF1, ENPP1, WIF1, ICOSLG, FOXJ1, LYZL6, TNRC6C, SALL2, ABCG5, TAFA2, CD300LF, TGM6, OOSP2, FAM186B, CDC42EP1, CCDC88A, SNRPB, VIPR2, SLC7A8, LYZ, CYP1A2, WFDC1, HSD17B3, HIPK2, TRAPPC3L,
GNAT1, ZMYND11, SARDH, EPN3, COMMD3, HAP1, USP44, ARG2, SCTR, SLC1A2, RUNDC3A, PLCD4, RHBDF1, SGSH, IL10, CALCRL, KISS1, PRKCQ, ARMCX6, NECAB1, UNC45B, NOVA2, RGS20, TMEM130, DLK2,
FAT2, LMTK2, IL31, TOM1L1, S1PR5, SPINT3, NIPAL1, DDC, KRR1, TSGA13, PIGR, RARG, SDC3, TMEM121B, OTOGL, CCR7, USP37, LNX1, SSTR3, TCEAL7, FAM222A, MAPRE2, PRRG4, H1-7, MIR203A,
ARL5A, C1orf105, ELOVL7, SPATA22, SPIN4, ADAR, OR7E24, KCTD19, FBXO16, NRG4, PABIR3, SLC24A1, OR4D11, GALNT11, KRTAP9-3, CCDC121, MC3R, LCTL, ABLIM3, FAM169BP, ZBTB8B, KAZALD1, GSTT4, OR52A1, PPEF1,
RHOV, OR3A3, GBP5, SLAMF9, MEDAG, RDH5, SLC6A19, CRX, ASIP, CDKL2, FBXO25, GJA10, RGL3, HORMAD1, OR13J1, ESR2, KRT222, IL19, PRSS36, RNF43, ZKSCAN1, OAZ3, FER1L4, PERP, SLCO2B1,
ABR, CLINT1, PTCHD3, CYSTM1, IGF2BP2, C9, TMOD1, PKHD1L1, THEM5, ARHGAP26, TGM5, FKBP9, CRYGN, LONRF2, SIGMAR1, PROCR, HENMT1, GNE, EPCIP, POU2AF3, KRT27, GPR155, GBF1, TMEM35A, UCN3,
PITX3, FAM184B, STMN3, CCDC33, ETS1, CYP4A11, CKM, WNT8B, JADE2, APOD, CD79B, SLC41A1, CXCL1, HOTAIR, CD5L, SPTB, ZNF541, NUGGC, CDHR3, EFCAB3, CSF1R, PGC, STING1, CTDSP2, H1-9P,
RTBDN, TNFRSF9, DNAJC5G, ACOX2, LIMA1, OLAH, RPL11, DNAH2, MMRN1, ATP6V0A1, RNF11, AFM, SKIDA1, S100A3, PLA2G4F, IQSEC2, OR10H3, CNNM2, SLC6A4, SNX24, NPVF, LAX1, LOC100507656, OTOF, COMMD7,
CSF1, FFAR3, SSH1, C6orf163, PKD2L1, CERK, SLC28A1, MOBP, SYNC, NOX1, CFAP206, TDRKH, PEBP4, IL12RB2, B4GALNT3, IL24, PLAU, NLRC5, SLC26A3, MEOX1, RHPN1, MIR449B, KIF27, KRT10, SGK2,
CPLX3, CGN, CLRN2, ENTPD8, APH1B, SDR9C7, HOGA1, OR10AD1, RAB9B, JAML, MERTK, CEP170B, TTC8, WFDC13, MAP1A, OR2B11, C11orf97, MIR365B, CPD, SHFL, TLR1, FAM110C, ADAD1, FRMD5, ADAMTS6,
PRTG, TNNI1, LMOD1, MAG, TAL2, LRRC74A, DUSP8, ELK3, SLC22A6, TPD52L3, CFAP65, ADD2, NSG2, NLN, RAB34, PLEKHH3, GPR20, DHRS2, NPR2, CFAP276, AADACL2, TENT5B, ELAPOR1, CLEC1A, PPIG,
ASGR1, ARID3C, F5, IFNA4, CSTA, MIR147A, C16orf96, MICAL3, ALOX12, GPX8, NEURL1, EPB41L1, GALK2, SPINT4, MYBPH, TMEM100, KCNH4, SEMA4F, EPPK1, C17orf67, ZNF248, IKZF3, EVA1C, ARMCX4, SESN3,
CYBB, FXYD3, OR51M1, RDH12, IL6R, CELSR2, BSN, ITGB5, OR8A1, RDH8, ALOX15B, MPZL3, MYO6, CD14, LYPD2, RLN1, EVPL, FAM171A2, C16orf89, TAAR5, AVPR1B, SLC4A1, CCDC126, RGS22, SPINK8,
ASB8, ZNF707, HID1, KLRG2, ABCA5, AICDA, CCSAP, CDSN, SNORA21, OR52A5, BPIFC, S100A7A, GARIN1B, DNMT3A, STK3, STBD1, B4GALNT4, CCL3, SCN2B, ZMYM4, CLTC, CES4A, P2RX6, FBLIM1, POU2AF2,
PDGFB, SGTB, TDRD1, FIGNL1, IGFN1, TMEM169, KLRB1, CYP3A7, KCNG2, MIR200B, FCRL6, FGR, ZNF879, BCO2, MEP1B, DUSP15, PDRG1, SLC47A2, LCP1, SOAT1, TMEM151A, CSF3R, H2AC1, YBX2, F12,
MAP3K20, AZIN2, LOC100129924, ELOVL3, JCHAIN, ECHDC2, CCDC184, NTF4, PRDM11, ADA, PRKN, C10orf62, KRT77, RHPN2, TMIGD1, PTX4, SHC4, BBS7, CCL26, SPARC, CIB4, MIR208B, MACROH2A1, LIPI, HBZ,
SH3PXD2B, SYT3, ANO10, SELP, ETNK2, IFNA5, SPMIP6, ALDH3A1, CUEDC1, NFYC, SOX6, ZKSCAN8, BAZ2B, MROH7, PDE3B, CSRP3, SFTPC, MCM9, LRRC3C, BLMH, ZBTB46, HAPLN2, SLFN5, IL20RA, C5orf47,
GCNT3, CBX2, IFITM1, GPR173, LAMC3, ATP1A4, SSTR2, CCDC110, PDLIM4, PM20D1, FOLR2, EDARADD, PDE9A, OR2W1, GSDMA, ETV6, MIR31, MAS1, OR2T4, GFRA3, INF2, C11orf91, H2BC1, TSKU, MYLK4,
TBX10, MAT1A, PLEKHG3, TM4SF20, NLK, LAD1, IFNA7, DMRTC2, LMTK3, ZNF608, AMDHD1, TBC1D12, CD4, TCTN3, AIRE, CCDC38, FZD4, URB1, ALPG, DRC2, PECAM1, FANK1, SLC22A17, SNN, HJV,
MIR193B, TUBD1, CDC42BPB, SLC34A1, LYPD4, RASSF5, CA12, UFC1, SLC26A11, HSPB3, BLVRB, CASKIN1, TMEM266, TUBA1A, ABCC2, KLB, TNFAIP6, CHI3L1, CXXC5, ZC3H13, CELA3A, TTBK1, LCLAT1, TTC24, TACC2,
CIDEA, DMC1, KCNE2, CYGB, IFNA6, IFNLR1, OR2AK2, PTH1R, VAX2, LPO, AGBL3, SMCO3, PDZD7, SULT2B1, TM4SF5, SAA2, CDR2, MCAM, KLHL31, TPSAB1, SDC4, PGLYRP2, DCHS1, CSPG4, SLC9A5,
ACCSL, CD244, EFR3B, OOEP, SLC36A2, WDR24, S100A5, GKN1, KLHDC1, CA13, OPA1, MPP7, PCDH12, PIK3AP1, OR2H1, CCDC182, SPATA18, FRMD6, SYK, ENAM, ZNF846, SLC6A18, PSTPIP2, CLCA3P, MAGIX,
TMEM255B, TEX12, CCL4, UGT1A10, TVP23B, OR1D2, IFI16, PGPEP1L, UPK2, STOX1, CRYZL1, DNAJC18, GPLD1, P4HA3, MYH3, SPNS2, TMEM39A, HYKK, LY9, IGF1R, HES1, ALDH1B1, CGA, SMARCD3, TBX21,
HACD2, ABCC3, POM121L12, CPN1, KRT1, SLC6A3, CCDC136, AP1G1, RGS10, KLHL33, SEMA4C, IGFBPL1, IRF5, IL6, C1orf210, PRSS21, SYNPO2L, ARHGEF19, HLA-DRA, IGLL1, HELZ, AGR3, FBXO44, SYPL2, CEP295NL,
NRIP3, A4GNT, TRMT61B, HESX1, IL11, DCST1, KRTAP5-4, CXCL2, HOXC11, CLEC2L, DEFB126, MLF1, NT5C1A, FA2H, SMURF1, GNB5, TRIM40, ZFTA, PALS2, HCRT, M1AP, SLC4A8, H2BC26, KCP, IKZF4,
TFF3, NIPSNAP3B, FMNL1, VSIG1, FAM220A, DLEC1, ACOT1, NEU4, NEK2, CWH43, GARIN3, FBXL13, SLC4A5, MAJIN, ARF3, UPP1, P2RX3, RBBP8NL, ARMC2, C1orf21, ATCAY, FUT4, IL33, CA14, CNGA1,
COQ7, PACSIN1, ATF3, C2orf72, SLC38A3, SOCS1, PCTP, TEX28, MGP, APOBEC4, CYP4F2, PTCRA, CLCF1, TPM2, DLG1, GPR61, HECTD2, LRP11, RAB15, DPPA3, LRRC63, IZUMO1, CIB3, PAQR8, MRFAP1,
RBM20, ACVRL1, C1QTNF9, CCDC42, ADH1A, CCDC40, RAMP3, RNASE9, SPMIP2, DNMT3B, RTL5, AGO4, GCGR, TBC1D2, TMCO2, ZNF358, SPTBN4, DNAJC24, ZNF35, SLC60A1, LRRC15, LARP4, GHRH, CNEP1R1, PLD2,
FXYD2, CLPS, LRRC1, CA4, STRIP2, OOSP1, LOC102723903, FMNL3, FUT2, MIR449A, MECR, NFIA, EPPIN, CHRDL2, SINHCAF, OR52B4, SLC18B1, VWF, ZBTB8A, SOX30, CCDC102A, VIP, SCUBE2, NFE2L3, ID3,
FMO5, CX3CL1, APPL2, KRT28, HDHD5, TEDDM1, TMCC2, RPS6KB1, KLHL7, CTNNB1, CD22, SBK1, TXNDC5, KIF17, KRTAP10-7, COL1A2, SRPX2, FLYWCH2, CCDC144BP, SLFN12L, FNDC5, CLPSL2, ALOX15, OR6S1, MAP3K5,
TDRD5, EBI3, IL5, MGST3, TRPC1, TMEM86A, CHST11, TIGD4, GAPVD1, CHN1, TPTE, SLC23A2, ANKRD63, GPX2, BTN2A2, OR10H1, GREB1L, RGS3, KBTBD12, OR5AU1, FIGLA, FBXO40, KRTDAP, FHOD1, ACE3P,
SRCIN1, EEFSEC, SERP2, CXCL11, NKAPL, SLC13A2, MCHR1, LATS2, EML5, PRSS16, TSPAN33, ABHD3, SULT6B1, WEE2, ETV4, CEP112, SOX18, TLCD4, C3orf80, RTTN, ADIPOQ, ARMCX1, PAPOLG, SARM1, F11R,
HIGD1C, STAU2, ANKRD44, GARIN5B, HTR3B, JHY, SCN4B, OR4D2, BST1, EIF4E1B, C1QTNF6, DNAI1, SERPINB11, TOP6BL, IL10RA, COL1A1, TBC1D16, RHBG, ZYG11A, C6orf15, MAP3K1, MORN4, ANKRD7, SH3BP5, NLE1,
PAPOLB, STX17, WDR86, KCNN3, MOS, SMOX, AQP6, ONECUT3, SHANK1, ACTN1, NHERF2, ANKMY1, EFNA3, KCNJ10, VDR, NR1I2, CAMKV

Gene set: H3K27me3_MEL cell line_mm9_1
